# PMC4419418-13104 2015 1136 MOESM3 ESM.xls-direct Reg Up In WT-entities-Alias

Organism: Homo sapiens
Source: Enrichr library Rummagene signatures
Set type: gene sets mined from supplementary tables of open-access papers
Resource: https://rummagene.com/

Labelled up (199):
ACAP1, ACE2, ADI1, AFDN, AHNAK2, AIMP1, AKAP3, AKTIP, AMBN, AMN, ANKRD13A, ANKRD28, ARFGEF1, ARG1, ARHGEF7, ATG12, ATP6AP2, BICD1, BTN1A1, CA3, CABIN1, CABP1, CAMKK2, CBR1, CCR4,
CCT8, CD96, CFL1, CLEC1A, CLGN, CNIH1, COPA, COX8A, CSGALNACT1, CSNK1D, CYB5B, DCUN1D2, DDO, DHX37, DNAJC2, DNAJC7, DPP10, DUSP5, DYNC2H1, DYSF, ENTPD4, ERF, FABP4, FAP, FBXL12,
FBXL14, FIS1, FOXP2, FUS, G6PD, GAL3ST2, GALNT6, GEMIN2, GKN1, GMFG, GNA11, GNB1L, GPR171, GSS, H2BC13, H4C1, H4C11, H4C12, H4C13, H4C14, H4C15, H4C16, H4C2, H4C3, H4C4,
H4C5, H4C6, H4C8, H4C9, HAAO, HAX1, HDAC4, HSPA4L, IER2, IFIH1, IFNAR2, IFT81, ITGAX, ITIH4, JUN, KBTBD3, KCNB2, KIF13B, LAMA3, LRRC3, LSM3, LTO1, LY9, LYPD1, MAFB,
MAPK7, MAPK8, MARCO, MBNL1, MCM3AP, MEA1, MGAT2, MICALL2, MIER1, MOB1B, MORC3, MPL, MRS2, MS4A10, MSMO1, MSX1, MTHFD2, MTO1, MYADM, MYH6, N4BP3, NACA, NARS1, NCS1, NEK3,
NOTCH2, OCA2, ORC2, OSBPL10, PAH, PC, PCNT, PDCL3, PDE6C, PHC1, PHKA2, PKD2, POLD3, POLR1B, POLR1E, POMT1, PRDM10, RAD18, RC3H1, RGS19, RHOA, RNF217, RPA3, RPN2, RYR1,
SEH1L, SERPINB10, SERPINI1, SESN3, SGPL1, SHANK3, SLC25A19, SLC30A3, SLC44A4, SLC6A3, SLC7A3, SLITRK1, SMARCE1, SNRNP27, SPAG1, SPHK1, SPINK2, ST6GALNAC3, STXBP2, SUCLG1, SUZ12, TAB2, TF, TMBIM4, TMEM245,
TNFRSF13C, TNKS2, TPSAB1, TPSB2, TRAPPC1, TRIM27, TRPV2, TSEN15, TSPAN17, TTC12, TTC14, TTR, TUBB, UGGT2, ULK2, UTY, VPS53, ZC3H12D, ZC3HAV1, ZC3HC1, ZNF706, ZNHIT2, ZXDA, ZXDB

Study: PMC4419418
